combined oxidative phosphorylation deficiency 28
Caenorhabditis elegans, Alliance of Genome Resources disease annotations

A combined oxidative phosphorylation deficiency that has material basis in homozygous or compound heterozygous mutation in the SLC25A26 gene on chromosome 3p14.1.

Identifier: DOID:0111470
Synonyms: COXPD28; neonatal severe cardiopulmonary failure due to mitochondrial methylation defect
Parent terms: is a autosomal recessive disease; is a combined oxidative phosphorylation deficiency
Evidence codes: IEA electronic annotation

Associated genes (1):
- slc-25A26 (Mitochondrial carrier protein PET8): implicated via orthology, IEA based on CG4743 (Dme), SLC25A26 (Hsa)
